Organism: Homo sapiens
Source: Harmonizome dataset HMDB Metabolites of Enzymes
Set type: metabolite
Association: protein-metabolite associations by manual literature curation
Measurement: association by literature curation

Genes (39):
- GLTP (glycolipid transfer protein)
- PIGF (phosphatidylinositol glycan anchor biosynthesis class F)
- GLTPD2 (glycolipid transfer protein domain containing 2)
- PIGT (phosphatidylinositol glycan anchor biosynthesis class T)
- PIGQ (phosphatidylinositol glycan anchor biosynthesis class Q)
- B3GNT5 (UDP-GlcNAc:betaGal beta-1,3-N-acetylglucosaminyltransferase 5)
- CPTP (ceramide-1-phosphate transfer protein)
- NPC2 (NPC intracellular cholesterol transporter 2)
- PIGV (phosphatidylinositol glycan anchor biosynthesis class V)
- PIGG (phosphatidylinositol glycan anchor biosynthesis class G (EMM blood group))
- PIGP (phosphatidylinositol glycan anchor biosynthesis class P)
- PIGS (phosphatidylinositol glycan anchor biosynthesis class S)
- PIGY (phosphatidylinositol glycan anchor biosynthesis class Y)
- PIGH (phosphatidylinositol glycan anchor biosynthesis class H)
- PIGA (phosphatidylinositol glycan anchor biosynthesis class A)
- PIGL (phosphatidylinositol glycan anchor biosynthesis class L)
- PIGZ (phosphatidylinositol glycan anchor biosynthesis class Z (Gwada blood group))
- PIGU (phosphatidylinositol glycan anchor biosynthesis class U)
- B3GALT5 (beta-1,3-galactosyltransferase 5)
- PLEKHA8P1 (pleckstrin homology domain containing A8 pseudogene 1)
- PIGM (phosphatidylinositol glycan anchor biosynthesis class M)
- PIGC (phosphatidylinositol glycan anchor biosynthesis class C)
- CD1E (CD1e molecule)
- CD1D (CD1d molecule)
- CD1B (CD1b molecule)
- PIGW (phosphatidylinositol glycan anchor biosynthesis class W)
- PIGN (phosphatidylinositol glycan anchor biosynthesis class N)
- GBGT1 (globoside alpha-1,3-N-acetylgalactosaminyltransferase 1 (FORS blood group))
- LBP (lipopolysaccharide binding protein)
- GM2A (ganglioside GM2 activator)
- PLEKHA8 (pleckstrin homology domain containing A8)
- GPAA1 (glycosylphosphatidylinositol anchor attachment 1)
- GBA2 (glucosylceramidase beta 2)
- PIGB (phosphatidylinositol glycan anchor biosynthesis class B)
- CD1C (CD1c molecule)
- PIGX (phosphatidylinositol glycan anchor biosynthesis class X)
- CD1A (CD1a molecule)
- PIGK (phosphatidylinositol glycan anchor biosynthesis class K)
- PIGO (phosphatidylinositol glycan anchor biosynthesis class O)

Gene list: Ganglioside GD1b (d18:0/22:0)
Link: http://www.hmdb.ca/metabolites/HMDB11814
